Organism: Danio rerio
Source: FishEnrichr library GO Biological Process 2018
Set type: genes annotated to a Gene Ontology biological process

Genes (30):
syt14a, syt6a, syt1a, syt7b, syt9a, syt6b, syt3, syt13, syt5a, syt17, sytl2a, syt8, syt5b, si:ch211-266g18, sytl1, sytl4, syt1b, syt14b, syt9b, syt16, sytl2b, sytl5, syt15, sytl3, syt4,
syt10, syt7a, syt11a, syt2a, syt11b

Set: regulation of regulated secretory pathway (GO:1903305)
